Organism: Rattus norvegicus
Source: Gene Ontology annotations
Aspect: biological process
Evidence codes: IDA direct assay; IEA electronic annotation; IEP expression pattern; ISO sequence orthology; ISS sequence or structural similarity

Genes annotated directly (15):
- Acp5 (acid phosphatase 5, tartrate resistant): involved in, IEP PMID:19110235
- Acsl5 (acyl-CoA synthetase long-chain family member 5): involved in, IEP PMID:9722683
- Ccl3 (C-C motif chemokine ligand 3): involved in, ISS; ISO
- Ccl5 (C-C motif chemokine ligand 5): involved in, IEP PMID:20435353
- Cyp8b1 (cytochrome P450 family 8 subfamily B member 1): involved in, IEP PMID:25263431
- F7 (coagulation factor VII): involved in, IDA PMID:15670042
- Fabp1 (fatty acid binding protein 1): acts upstream of or within, ISO
- Fdps (farnesyl diphosphate synthase): involved in, IEP PMID:2909544
- Hmgcr (3-hydroxy-3-methylglutaryl-CoA reductase): involved in, IEP PMID:25263431
- Hmgcs1 (3-hydroxy-3-methylglutaryl-CoA synthase 1): involved in, IEP PMID:2903839; IEP PMID:3670308
- Nr1h3 (nuclear receptor subfamily 1, group H, member 3): involved in, IEP PMID:25263431
- Nr1h4 (nuclear receptor subfamily 1, group H, member 4): involved in, IEP PMID:25263431
- Pmvk (phosphomevalonate kinase): involved in, IEA; ISO
- Tgfb1 (transforming growth factor, beta 1): involved in, ISS; IEA; ISO
- Vamp2 (vesicle-associated membrane protein 2): involved in, IDA PMID:32210233

Genes annotated directly: involved in, ISO (5):
Abca2, Ccr5, Smad2, Tgfbr1, Tgfbr2

Further genes annotated to more specific terms (24):
Gpld1, Lrp8, Ces1d, Osbpl7, Aacs, Mir182, Ptch1, Nfe2l1, Scp2, Abca1, Inhbb, Inhbe, Mlc1, Mir96, Cyp7a1, Mir185, Smo, Lrp6, Gpr155, Apoe, Inhba, Inhbc, Dll4, Dag1

GO term: response to cholesterol
Any process that results in a change in state or activity of a cell or an organism (in terms of movement, secretion, enzyme production, gene expression, etc.) as a result of a cholesterol stimulus.
Identifier: GO:0070723
Parent terms: is a response to sterol; is a response to alcohol
Child terms with annotated genes: cellular response to cholesterol (25)
